Organism: Mus musculus
Source: miEAA, miRWalk GO mature

microRNAs (1):
mmu-miR-24-3p

microRNA set: GO0002021 response to dietary excess
